Gene set: PC(18:2(9Z,12Z)/22:5(7Z,10Z,13Z,16Z,19Z))
Species: Homo sapiens
Database: Harmonizome dataset HMDB Metabolites of Enzymes
Link: http://www.hmdb.ca/metabolites/HMDB08155
Set type: metabolite
Association: protein-metabolite associations by manual literature curation
Measurement: association by literature curation

Genes (77):
LRAT PLSCR5 ATP11B PLA2G4F ATP8B2 PLA2G6 PLA2G2A APOA5 PLD3 CHPT1 ATP8A1 LYPLA1 LCAT PLSCR3 ATP8B4 PLCD3 PLA2G2C PLD1 ARFGAP1 PEMT BDH1 ABCB4 ATP10D PLD4 PTDSS1
ATP8A2 PLB1 PLA2G15 ATP8B1 SGMS1 ATP11A PITPNM3 PLA2G3 PLSCR1 CLC CEPT1 PLD2 ATP11C PEBP1 PLA2G10 PLA2G4A LYPLA2 ATP9A PCYT1A PNPLA6 PITPNM1 CHKA PEBP4 PITPNB PCYT1B
PLA2G5 MOGAT2 LPCAT2 PLA2G2E PITPNA PLA2G4C PLA2G2D PITPNM2 ATP8B3 LPCAT1 PCTP PLA2G4E PLSCR2 PLA2G12B SCGB1A1 PLA2G4B PLSCR4 PLA2G1B PLD6 PLTP PLA2G2F PLA2G4D ATP10B PLA2G12A LPCAT3
SGMS2 ATP10A
